microRNA set: auditory receptor cell stereocilium organization (GO:0060088)
Species: Mus musculus
Database: miEAA, GO Annotations indirect mature

microRNAs (76):
mmu-miR-7b-5p, mmu-miR-223-3p, mmu-miR-706, mmu-let-7f-5p, mmu-miR-709, mmu-miR-185-5p, mmu-miR-466q, mmu-miR-298-5p, mmu-miR-369-3p, mmu-miR-466f-3p, mmu-miR-1897-5p, mmu-miR-467d-3p, mmu-miR-7013-3p, mmu-miR-669c-3p, mmu-miR-199a-5p, mmu-miR-6902-3p, mmu-miR-466e-3p, mmu-miR-292a-5p, mmu-miR-467e-3p, mmu-let-7b-5p, mmu-miR-466n-3p, mmu-miR-362-3p, mmu-miR-466a-3p, mmu-miR-290a-5p, mmu-miR-3473a,
mmu-miR-467f, mmu-miR-10b-5p, mmu-miR-410-3p, mmu-miR-669m-3p, mmu-miR-297b-3p, mmu-miR-471-3p, mmu-miR-467b-3p, mmu-let-7d-5p, mmu-miR-532-5p, mmu-miR-467g, mmu-miR-374b-5p, mmu-let-7i-5p, mmu-miR-182-5p, mmu-miR-344d-3p, mmu-miR-568, mmu-let-7a-5p, mmu-miR-297c-3p, mmu-miR-466i-3p, mmu-miR-10a-5p, mmu-miR-687, mmu-miR-6908-3p, mmu-miR-1961, mmu-miR-511-5p, mmu-miR-190a-5p, mmu-miR-19b-3p,
mmu-miR-7217-5p, mmu-miR-1947-5p, mmu-miR-212-5p, mmu-miR-20a-5p, mmu-miR-339-5p, mmu-miR-96-5p, mmu-miR-3057-5p, mmu-miR-3572-3p, mmu-let-7g-5p, mmu-miR-377-3p, mmu-miR-344e-3p, mmu-miR-488-3p, mmu-miR-3065-5p, mmu-miR-467c-3p, mmu-miR-98-5p, mmu-miR-882, mmu-miR-181a-5p, mmu-miR-3473c, mmu-miR-3079-5p, mmu-let-7e-5p, mmu-miR-466d-3p, mmu-miR-301b-3p, mmu-let-7c-5p, mmu-miR-329-3p, mmu-miR-199a-3p,
mmu-miR-669b-5p
